# cataract 48

Organism: Saccharomyces cerevisiae S288C
Source: Alliance of Genome Resources disease annotations
Evidence codes: IEA electronic annotation

A cataract that has material basis in homozygous mutation in the DNMBP gene on chromosome 10q24 and is characterized by infantile or early-childhood cataracts and visual impairment.

Associated genes (1):
- CDC24 (Rho family guanine nucleotide exchange factor CDC24): implicated via orthology, IEA based on sif (Dme)

Identifier: DOID:0070354
Synonyms: CTRCT48; DNMBP-RELATED CONDITION
Parent terms: is a autosomal recessive disease; is a cataract
